Organism: Sus scrofa
Source: Gene Ontology annotations
Aspect: biological process
Evidence codes: IBA biological aspect of ancestor; IEA electronic annotation; IMP mutant phenotype; ISS sequence or structural similarity

Genes annotated directly (2):
- MYO6 (myosin VI): involved in, IMP PMID:12857860
- SCG5 (secretogranin V): involved in, IEA; ISS

Genes annotated directly: involved in, IEA (141):
- A0A8D0PG71
- A0A8W4F9H1
- ABCA12 (ATP binding cassette subfamily A member 12)
- ACD (ACD shelterin complex subunit and telomerase recruitment factor)
- AP1B1 (adaptor related protein complex 1 subunit beta 1)
- AP1G1 (adaptor related protein complex 1 subunit gamma 1)
- AP1G2 (adaptor related protein complex 1 subunit gamma 2)
- AP1M1 (adaptor related protein complex 1 subunit mu 1)
- AP1M2 (adaptor related protein complex 1 subunit mu 2)
- AP1S1 (adaptor related protein complex 1 subunit sigma 1)
- AP1S2 (adaptor related protein complex 1 subunit sigma 2)
- AP1S3 (adaptor related protein complex 1 subunit sigma 3)
- AP2A1 (adaptor related protein complex 2 subunit alpha 1)
- AP2A2 (adaptor related protein complex 2 subunit alpha 2)
- AP2B1 (adaptor related protein complex 2 subunit beta 1)
- AP2M1 (adaptor related protein complex 2 subunit mu 1)
- AP2S1 (adaptor related protein complex 2 subunit sigma 1)
- AP3B1 (adaptor related protein complex 3 subunit beta 1)
- AP3B2 (adaptor related protein complex 3 subunit beta 2)
- AP3D1 (adaptor related protein complex 3 subunit delta 1)
- AP3M1 (adaptor related protein complex 3 subunit mu 1)
- AP3M2 (adaptor related protein complex 3 subunit mu 2)
- AP3S1 (adaptor related protein complex 3 subunit sigma 1)
- AP3S2 (adaptor related protein complex 3 subunit sigma 2)
- AP4B1 (adaptor related protein complex 4 subunit beta 1)
- AP4E1 (adaptor related protein complex 4 subunit epsilon 1)
- AP4M1 (adaptor related protein complex 4 subunit mu 1)
- AP5M1 (adaptor related protein complex 5 subunit mu 1)
- APPBP2 (amyloid beta precursor protein binding protein 2)
- ARCN1 (archain 1)
- BCAP29 (B cell receptor associated protein 29)
- BCAP31 (B cell receptor associated protein 31)
- BLOC1S2 (biogenesis of lysosomal organelles complex 1 subunit 2)
- C12H17orf75 (chromosome 12 C17orf75 homolog)
- CD74 (CD74 molecule)
- CHM (CHM Rab escort protein)
- CHML (CHM like Rab escort protein)
- CLTA (clathrin light chain A)
- CLTB (clathrin light chain B)
- CLTC (clathrin heavy chain)
- COG3 (component of oligomeric golgi complex 3)
- COG7 (component of oligomeric golgi complex 7)
- COPA (COPI coat complex subunit alpha)
- COPB1 (COPI coat complex subunit beta 1)
- COPB2 (COPI coat complex subunit beta 2)
- COPG1 (COPI coat complex subunit gamma 1)
- COPG2 (COPI coat complex subunit gamma 2)
- COPZ1 (COPI coat complex subunit zeta 1)
- CSE1L (chromosome segregation 1 like)
- CTTN (cortactin)
- EXOC6 (exocyst complex component 6)
- EXOC6B (exocyst complex component 6B)
- FCHO1 (FCH and mu domain containing endocytic adaptor 1)
- FCHO2 (FCH and mu domain containing endocytic adaptor 2)
- GGA1 (golgi associated, gamma adaptin ear containing, ARF binding protein 1)
- GGA2 (golgi associated, gamma adaptin ear containing, ARF binding protein 2)
- GGA3 (golgi associated, gamma adaptin ear containing, ARF binding protein 3)
- HDAC6 (histone deacetylase 6)
- IFT27
- IPO11 (importin 11)
- IPO13 (importin 13)
- IPO4 (importin 4)
- IPO5 (importin 5)
- IPO7 (importin 7)
- IPO8 (importin 8)
- IPO9 (importin 9)
- KPNB1 (karyopherin subunit beta 1)
- LAPTM5 (lysosomal protein transmembrane 5)
- MLPH (melanophilin)
- MPDZ (multiple PDZ domain crumbs cell polarity complex component)
- MYRIP (myosin VIIA and Rab interacting protein)
- NGFR (nerve growth factor receptor)
- NUP214 (nucleoporin 214)
- PPP1R21 (protein phosphatase 1 regulatory subunit 21)
- RAB3C (RAB3C, member RAS oncogene family)
- RAB3D (RAB3D, member RAS oncogene family)
- RAMP1 (receptor activity modifying protein 1)
- RAMP2 (receptor activity modifying protein 2)
- RAMP3 (receptor activity modifying protein 3)
- RANBP17 (RAN binding protein 17)
- RIMS1 (regulating synaptic membrane exocytosis 1)
- RIMS2 (regulating synaptic membrane exocytosis 2)
- RPH3A (rabphilin 3A)
- RPH3AL (rabphilin 3A like (without C2 domains))
- SAR1A (secretion associated Ras related GTPase 1A)
- SAR1B (secretion associated Ras related GTPase 1B)
- SEC23A (SEC23 homolog A, COPII coat complex component)
- SEC23B (SEC23 homolog B, COPII coat complex component)
- SEC24A (SEC24 homolog A, COPII coat complex component)
- SEC24B (SEC24 homolog B, COPII coat complex component)
- SEC24C (SEC24 homolog C, COPII coat complex component)
- SEC24D (SEC24 homolog D, COPII coat complex component)
- SEC61B (SEC61 translocon subunit beta)
- SEC61G (SEC61 translocon subunit gamma)
- SELENOS (selenoprotein S)
- SGIP1 (SH3GL interacting endocytic adaptor 1)
- SLU7 (SLU7 homolog, splicing factor)
- SNAPIN (SNAP associated protein)
- SNX1 (sorting nexin 1)
- SNX10 (sorting nexin 10)
- SNX11 (sorting nexin 11)
- SNX13 (sorting nexin 13)
- SNX2 (sorting nexin 2)
- SNX33 (sorting nexin 33)
- SNX5 (sorting nexin 5)
- SNX6 (sorting nexin 6)
- SNX9 (sorting nexin 9)
- SORCS2 (sortilin related VPS10 domain containing receptor 2)
- SRPRA (SRP receptor subunit alpha)
- STON2 (stonin 2)
- STX10 (syntaxin 10)
- STX18 (syntaxin 18)
- STX19 (syntaxin 19)
- STX1B (syntaxin 1B)
- STX3 (syntaxin 3)
- SYTL1 (synaptotagmin like 1)
- SYTL2 (synaptotagmin like 2)
- SYTL3 (synaptotagmin like 3)
- SYTL4 (synaptotagmin like 4)
- SYTL5 (synaptotagmin like 5)
- TGFBRAP1 (transforming growth factor beta receptor associated protein 1)
- TNPO1 (transportin 1)
- TNPO2 (transportin 2)
- TOMM20 (translocase of outer mitochondrial membrane 20)
- TOMM20L (translocase of outer mitochondrial membrane 20 like)
- TOMM22 (translocase of outer mitochondrial membrane 22)
- TPR (translocated promoter region, nuclear basket protein)
- USO1
- VPS11 (VPS11 core subunit of CORVET and HOPS complexes)
- VPS16 (VPS16 core subunit of CORVET and HOPS complexes)
- VPS18 (VPS18 core subunit of CORVET and HOPS complexes)
- VPS39 (VPS39 subunit of HOPS complex)
- VPS41 (VPS41 subunit of HOPS complex)
- VTI1A
- VTI1B
- WDR11 (WD repeat domain 11)
- XPO1 (exportin 1)
- XPO5 (exportin 5)
- XPO6 (exportin 6)
- XPO7 (exportin 7)
- XPOT (exportin for tRNA)

Genes annotated directly: involved in, IBA (46):
TMED9, ARL4D, TMED4, ARL5A, ASPSCR1, RAB23, STXBP2, SCFD2, COPZ2, ARFIP1, STXBP1, STXBP3, RAB20, LOC110260809, RAB1A, RAB5A, RAB24, RAB43, RAB29, RAB38, TMED1, RAB14, ARFRP1, ARF6, WLS,
RAB18, ARF4, TMED7, ARL6, RAB5B, ARL4C, LOC100524609, TRIM23, RAB32, IFT22, ARL14, TMED6, TBC1D13, VPS45, TMED5, ARL5B, TMED3, ARF1, ARF2, DNAJC27, TMED11

Genes annotated directly: involved in, IEA; IBA (17):
STX5, VPS26B, STX1A, STX16, STX12, STX4, NAPG, RIC1, STX11, VPS26C, NAPA, STX2, VPS26A, NAPB, STX7, VIPAS39, STX17

Genes annotated directly: involved in, IBA; IEA (5):
- FAM91A1 (family with sequence similarity 91 member A1)
- SNX8 (sorting nexin 8)
- TMED10 (transmembrane p24 trafficking protein 10)
- UNC93B1 (unc-93 homolog B1, TLR signaling regulator)
- TMED2 (transmembrane p24 trafficking protein 2)

Further genes annotated to more specific terms (162):
A0A287AD92, A0A8W4F7V8, A0A8W4F8N9, A0A8W4FF30, A0A8W4FJ50, A0A8W4FRL2, AKIRIN2, ANKLE1, APPL2, ATF2, BCL3, CALR, CCHCR1, CD24, CLIP3, CLU, DESI1, DLG2, DNAJC15, DNAJC19, DNLZ, E2F3, EGR2, EIF4ENIF1, ERBIN,
F1SRM6, FAM53A, FAM53B, FAM53C, GCC2, GNPTAB, GPN1, GRIP2, GRPEL2, HIKESHI, HSPA4, HSPA5, HSPA8, HSPB1, I3LDV8, IGF2R, KPNA1, KPNA2, KPNA3, KPNA4, KPNA5, KPNA6, KPNA7, LAMP2, LOC100513346,
LOC110258677, LONP2, M6PR, MAP1A, MECP2, MMP12, MON1A, MON1B, MON2, MTCH1, NEDD4, NETO1, NOTCH1, NPAP1, NPM1, NSG1, NUP107, NUP133, NUP153, NUP155, NUP160, NUP188, NUP35, NUP42, NUP50,
NUP62, NUP85, NUP88, NUP93, NUP98, NUTF2, PEX1, PEX10, PEX12, PEX14, PEX16, PEX19, PEX2, PEX26, PEX3, PEX6, PEX7, PIK3R4, PKD1, POM121C, PRICKLE1, PTPN23, PTTG1IP, RAB11A, RAB8B,
RAN, RANBP3L, RANBP6, RGPD4, ROMO1, RPAIN, SCARB2, SCRIB, SEC13, SEC61A1, SEC62, SEC63, SIRT6, SNF8, SNUPN, SNX16, SPAG17, SPRN, SQSTM1, SRP14, STAM, STAT3, STK3, STK4, STRADA,
STRADB, TENT4B, TERT, TGFB1, TIMM17A, TIMM17B, TIMM21, TIMM23, TIMM44, TIMM50, TMCO6, TNPO3, TOMM34, TOMM40, TOMM40L, TOMM7, TOMM70, TRAM1, TRAM1L1, TRAM2, TRARG1, USP9X, VPS25, VPS28, VPS35,
VPS36, VPS37A, VPS37B, VPS37C, VPS37D, VPS4A, VPS53, VPS54, VPS8, XPO4, ZDHHC18, ZFYVE16

GO term: intracellular protein transport
The directed movement of proteins in a cell, including the movement of proteins between specific compartments or structures within a cell, such as organelles of a eukaryotic cell.
Identifier: GO:0006886
Parent terms: is a protein transport; is a intracellular transport; part of intracellular protein localization
Child terms with annotated genes: protein import into nucleus (72); protein export from nucleus (22); protein targeting to vacuole (29); protein transport within lipid bilayer (1); protein transport to vacuole involved in ubiquitin-dependent protein catabolic process via the multivesicular body sorting pathway (6); protein import into peroxisome membrane (5); intracellular protein transmembrane transport (43); misfolded protein transport (1); polyubiquitinated protein transport (1); protein transport along microtubule (7); neurotransmitter receptor transport, postsynaptic endosome to lysosome (1); endosome to plasma membrane protein transport (7); alpha helical protein insertion into mitochondrial outer membrane (2)
